decreased cell migration in mandibular crest
Xenopus laevis, Xenbase phenotype annotations

A decreased occurrence of cell migration in mandibular crest.

Identifier: XPO:0133385

Genes whose perturbation gives this phenotype (5):
- cdh11.L (cadherin 11 L homeolog): morpholino injection PMID:32366678
- cdh11.S (cadherin 11 S homeolog): morpholino injection PMID:32366678
- hmgn1.L (high mobility group nucleosome binding domain 1 L homeolog): morpholino injection PMID:34478234
- hmgn1.S (high mobility group nucleosome binding domain 1 S homeolog): morpholino injection PMID:34478234
- trio.L (trio Rho guanine nucleotide exchange factor L homeolog): morpholino injection PMID:32366678
